nose development
Homo sapiens, Harmonizome dataset GO Biological Process Annotations 2023

The process whose specific outcome is the progression of the nose over time, from its formation to the mature structure. The nose is the specialized structure of the face that serves as the organ of the sense of smell and as part of the respiratory system. Includes the nasi externus (external nose) and cavitas nasi (nasal cavity). (Gene Ontology, GO_0043584)

Link: http://amigo.geneontology.org/amigo/term/GO_0043584
Set type: biological process
Association: gene-biological process associations from curated gene annotations
Measurement: association by literature curation

Genes (7):
CHD7, GLI3, PROX1, SIX4, SKI, SMCHD1, STRA6
